Gene list: phosphatidylinositol acyl-chain remodeling
Species: Homo sapiens
Database: Harmonizome dataset GO Biological Process Annotations 2015
Description: Remodeling the acyl chains of phosphatidylinositol, through sequential deacylation and re-acylation reactions, to generate phosphatidylinositol containing different types of fatty acid acyl chains. (Gene Ontology, GO_0036149)
Link: http://amigo.geneontology.org/amigo/term/GO:0036149
Set type: biological process

Genes (16):
PLA2G2E, PLA2G4F, PLA2G1B, PLA2G4A, PLA2G2F, PLA2G12A, MBOAT7, PLA2G4C, PLA2G2A, PLA2G5, PLA2G10, PLAAT3, PLBD1, PLA2G2D, PLA2G4D, PLA2G4E
